NFIL3 (nuclear factor, interleukin 3 regulated)
Homo sapiens, ChEA3 tissue library, upper GI

Content: genes co-expressed with the factor in samples of this tissue

Co-expressed genes (300):
Z83313.1, AC011742.5, RPL30P3, USP9YP12, PPIAP13, RPL17P3, SNRPD2P1, RP11-45P15.2, RPS3AP23, RP11-466F5.9, RP11-508N12.3, RP11-290L7.3, LL0XNC01-116E7.5, NT5C3AP1, CTC-209L16.1, C18orf63, RPL14P3, AC005019.2, USP9YP30, RP11-468H14.1, TMPRSS15, RPSAP10, RPL7AP33, RP11-6K23.1, EEF1B2P4,
AC005363.9, EEF1A1P17, B3GALNT1P1, PCDHB15, ZNF469, RGS20, RP11-1267H10.2, RPL31P28, RP11-3K24.1, SHOX2, RP11-5P22.1, CCT4P2, SLITRK3, RPL21P110, SYNPO, RP11-330L19.2, CTAGE7P, KAT8, RP11-175P13.3, GS1-184P14.2, RP11-122G18.7, FAM218A, NR3C2, PEDS1-UBE2V1, IRF2,
CCNB1IP1, MOSPD1, GNA14, RPSAP18, WDR4, MKNK1, CH17-64J14.4, DAGLB, ACTR3BP2, ZNF229, RNF6, CDPF1, ACBD4, XTBD1, CATSPER3, LRCH1, OSER1, TNFSF13, GNB3, CTD-2666L21.2, RP13-585F24.1, CTD-2290C23.2, RP11-407P2.1, RPL31P57, LCMT1,
AC016691.2, GLP2R, RP11-34P1.2, RP11-313E4.1, LMBRD1, TMEM248, IRAK2, RP11-301G23.1, INTS7, RP11-476B13.2, KLF10, SUFU, FLYWCH2, RPL21P28, RP11-705C15.2, TMEM267, PRDX3P2, CTA-253N17.1, GPAM, CLPTM1L, MAGEA11, NLK, RPL21P136, ART3, RP11-550F7.1,
RPSAP49, RDH5, AP000593.5, RP11-763B22.11, RPL21P18, PFKM, CCN4, RPL17P1, KCNT1, H2BC20P, SOCS3, TSPYL4, AC090286.2, HMGB1P35, MMP7, HS1BP3, SLC25A35, SMS, RPL26P35, CIART, MED12, KRT75, MAGEC2, FAM197Y7, ZNRF3,
COL9A1, IGFL4, TEX11, RP11-591L14.1, RP11-299L17.1, TAP2, SOCS5, FAM197Y3, MZB1, HOXA7, RBM10, VPS50, RP11-495P10.9, ABHD8, RP3-334F4.2, TREM1, INHBB, WDR76, PDE1C, SLC22A16, PPP6R3, ROS1, CD99L2, EEF1A1P8, RP11-330L19.1,
POU6F2, ZNF787, APEX2, CST1, NRN1, DCTD, HHAT, SCAF4, BCRP9, SIMC1, CAB39, RPL37P2, GPHN, PI4KB, MOB3A, CTD-2561J22.3, AC012512.1, RGPD4, RUFY1, HNRNPA3P11, AKR1B1, GABRB3, POC1B-GALNT4, ANKRD20A4P, MAGEF1,
TSHZ1, RPS18P6, PLXND1, PRKCSH, CPB2, SERPINA3, WWP2, PLCG1, ECEL1, TPT1P9, MAGEB3, TBC1D22B, AC105052.1, RPL21P134, MAGEB2, STX4, PWP2, ZNF391, HYDIN2, MAPK13, POLR3K, ZNF473, GARIN2, MAGEC1, AKAP8,
MAGEB1, EZHIP, RP11-452N17.1, DSTNP1, FTHL17, PRSS56, SPINK6, NEK7, ZNF202, BPIFB4, DKK3, RP11-84O12.2, RP11-244J10.1, TMEM114, RP3-423B22.5, CLEC4A, TM6SF1, ST13P10, PROKR2, SLAMF9, RPL31P1, RP11-345K20.2, FUT2BP, THAP8, COL9A3,
GALNT18, COL7A1, CEBPB, RP11-555K2.2, FOXR2, RP11-22C11.1, TRIB1, RP11-144L1.8, ANKRD49, FGFBP2, WDR73, CUL7, EEF1A1P15, GBA3, AGFG1, AKIRIN2, IST1, PMM1, EFCAB10, APBA2, HK2, APOM, TUFM, RP11-196G11.1, H1-9P,
USB1, KRTAP19-1, FBXO9, AC007192.4, EEF1A1, NAP1L1P3, PAGE2B, SLC30A10, CTTN, COLGALT1, ZNF668, NPM1P46, ITLN2, PAPPA, RP1-179N16.3, BORCS5, CTD-3193K9.1, RNF40, WDR64, CPT1A, U82695.9, THRSP, PGBDF, SCPEP1, CHST2,
ZNF579, RP1-229K20.5, LHFPL2, IGFBP4, CTSL, ZRSR2, SLC47A2, MIGA2, CYBC1, CACNB1, PCSK1, MYSM1, LUC7L, MBLAC1, RPL5P25, DCBLD1, CAPN7, PES1P1, BTBD3, MTCO1P42, RP11-738O11.13, TMEM11, IPO7, SMOX, ACTR1B
